# GFI1 human tf ARCHS4 coexpression

Organism: Homo sapiens
Source: Enrichr library ARCHS4 TFs Coexp
Set type: genes whose expression correlates most with the named gene across public RNA-seq samples
Resource: http://amp.pharm.mssm.edu/archs4

Genes (299):
AC000078.5 ACAP1 ACIN1 ADCY7 ADGRE5 AK2 AKAP17A AKNA AL034550.1 ANAPC2 ANKRD13D ANXA2R AP5B1 APBB1IP ARHGAP30 ARHGAP4 ARHGAP45 ARHGDIA ARHGDIB ARHGEF1 ARHGEF2 ARHGEF6 ARMH1 ATAD3A ATP13A1
ATP2A3 ATP8B4 ATXN2L AVPR2 AZU1 BAHCC1 BCL2 BLTP2 BMP8B BPI BTK C11orf21 CABIN1 CACNA2D4 CAD CALR CARD9 CARMIL2 CAT CCDC88B CCDC88C CCND3 CD3E CD4 CDK6
CDKN2C CEBPA CHST11 CISH CITED4 CLASRP CLCN7 CLEC11A CNTRL CORO1A CORO7 CPSF1 CPSF7 CPT1A CSK CTB-133G6.1 CTD-2207O23.3 CTDP1 CTSG CUL9 CXXC1 CYBA CYBC1 DAZAP1 DCAF15
DEF6 DENND1C DENND3 DENND4B DGKZ DIAPH1 DNM2 DOCK2 DOCK8 DOK3 EDC4 EDEM1 ELANE ELF1 EMB EML3 ESYT2 FAM78A FBRS FERMT3 FES FLI1 FLT3 FMNL1 FNBP1
FUT4 GMIP GNA15 GNAI2 GOLGA8J GOLGA8M GOLGA8R GRAMD4 GRB2 GRK2 GRK6 H1-10 HCFC1 HCLS1 HDAC10 HNRNPL HNRNPU HNRNPUL1 IKZF1 IL17RA INPP5D IRAK3 IRF2BP2 ITGA4 ITGAL
KCNAB2 KDM2A KLF13 KMT2B KMT2D KRI1 LAIR1 LAPTM5 LCP1 LCP2 LENG8 LGALS9 LMNB1 LMO2 LRCH4 LTK LYL1 LYST MACROH2A1 MAN2A2 MAN2B1 MAPK14 MAPKAPK3 MAZ MBNL1
MCL1 MCM2 MED12 MEF2D MFNG MICAL1 MLLT6 MPO MRTFA MSN MTA2 MYB MYO15B MYO1F MYO1G MYO9B NBEAL2 NCF4 NCKAP1L NDOR1 NLRC5 NOP14 NOP53 NOP9 NRROS
NTNG2 NUP210 NXF3 OSBPL5 P2RX1 P2RY2 P2RY8 P4HB PARP8 PARVG PIEZO1 PIK3CD PIWIL4 PKN1 PLCB2 PLPPR3 POLD1 POLE POLG POM121 PPAN-P2RY11 PPP1R27 PPP1R9B PPP6R1 PRAM1
PRG2 PRKCD PRKCH PRMT2IP PRRC2A PRSS57 PSD4 PSTPIP1 PTBP1 PTDSS1 PTK2B PTPN6 PTPN7 RAB44 RAC2 RASAL3 RASGRP2 RASSF5 RAVER1 RCSD1 RELT REXO1 RFLNB RFX8 RGL4
RGS19 RNASE2 RNASE3 RNF166 RP11-488L18.4 RP11-872D17.8 RPS6KA1 RPTOR RREB1 RUNX1 RUNX3 SASH3 SATB1 SELPLG SEMA4D SEPTIN6 SETD1A SF1 SF3A1 SFMBT2 SH3BP1 SH3KBP1 SIGLEC12 SIPA1 SLC17A9
SLC38A10 SLC43A3 SLC75A1 SMCR8 SNX20 SPN SRCAP SRGN SRRM2 SRRT STAT6 STING1 STK10 STXBP2 SUN2 SYK SYMPK SYNE3 TACC3 TBC1D10C TBC1D2B TFDP1 TGFB1 TIFAB TLN1
TMC6 TMC8 TPT1 TRABD TRAPPC10 TRERF1 TRPM2 TSPOAP1 TTC7A TYK2 U2AF2 UBA7 UBALD2 UBTF UNC13D UPF1 USP19 USP20 VAV1 WAS WIPF1 XAB2 ZAP70 ZNF646
